glutathione derivative biosynthetic process
Homo sapiens, Harmonizome dataset GO Biological Process Annotations 2015

The chemical reactions and pathways resulting in the formation of glutathione derivative. (Gene Ontology, GO_1901687)

Link: http://amigo.geneontology.org/amigo/term/GO:1901687
Set type: biological process

Genes (25):
- CNDP2 (carnosine dipeptidase 2)
- GCLC (glutamate-cysteine ligase catalytic subunit)
- GCLM (glutamate-cysteine ligase modifier subunit)
- GGCT (gamma-glutamylcyclotransferase)
- GGT1 (gamma-glutamyltransferase 1)
- GSS (glutathione synthetase)
- GSTA1 (glutathione S-transferase alpha 1)
- GSTA2 (glutathione S-transferase alpha 2)
- GSTA3 (glutathione S-transferase alpha 3)
- GSTA4 (glutathione S-transferase alpha 4)
- GSTM1 (glutathione S-transferase mu 1)
- GSTM2 (glutathione S-transferase mu 2)
- GSTM3 (glutathione S-transferase mu 3)
- GSTM4 (glutathione S-transferase mu 4)
- GSTM5 (glutathione S-transferase mu 5)
- GSTO1 (glutathione S-transferase omega 1)
- GSTO2 (glutathione S-transferase omega 2)
- GSTP1 (glutathione S-transferase pi 1)
- GSTT1 (glutathione S-transferase theta 1)
- GSTZ1 (glutathione S-transferase zeta 1)
- HPGDS (hematopoietic prostaglandin D synthase)
- MGST1 (microsomal glutathione S-transferase 1)
- MGST2 (microsomal glutathione S-transferase 2)
- MGST3 (microsomal glutathione S-transferase 3)
- OPLAH (5-oxoprolinase, ATP-hydrolysing)
